Set: PMC4149353-pone.0102909.s006.xlsx-Striatum PD DOWN-Unnamed 1
Species: Homo sapiens
Database: Enrichr library Rummagene signatures
Study: PMC4149353
Set type: gene sets mined from supplementary tables of open-access papers
Resource: https://rummagene.com/

Labelled down (49):
- TGFB3 (transforming growth factor beta 3)
- NOTCH4 (notch receptor 4)
- ERMN (ermin)
- OXTR (oxytocin receptor)
- PLAT (plasminogen activator, tissue type)
- PTK2 (protein tyrosine kinase 2)
- KDR (kinase insert domain receptor)
- PRKCQ (protein kinase C theta)
- ASS1 (argininosuccinate synthase 1)
- ACTA2 (actin alpha 2, smooth muscle)
- FGFR3 (fibroblast growth factor receptor 3)
- FOS (Fos proto-oncogene, AP-1 transcription factor subunit)
- NKX2-2 (NK2 homeobox 2)
- PTGER2 (prostaglandin E receptor 2)
- CDH5 (cadherin 5)
- EDN1 (endothelin 1)
- LIMS2 (LIM zinc finger domain containing 2)
- TGFBR2 (transforming growth factor beta receptor 2)
- MYL9 (myosin light chain 9)
- PLXNB3 (plexin B3)
- NGFR (nerve growth factor receptor)
- ZEB2 (zinc finger E-box binding homeobox 2)
- GNG13 (G protein subunit gamma 13)
- VWF (von Willebrand factor)
- CFL2 (cofilin 2)
- SOX10 (SRY-box transcription factor 10)
- S1PR3 (sphingosine-1-phosphate receptor 3)
- TUBB6 (tubulin beta 6 class V)
- PDGFA (platelet derived growth factor subunit A)
- FZD6 (frizzled class receptor 6)
- RTN4R (reticulon 4 receptor)
- WIPF1 (WAS/WASL interacting protein family member 1)
- PPP1R14A (protein phosphatase 1 regulatory inhibitor subunit 14A)
- MYH11 (myosin heavy chain 11)
- VEGFC (vascular endothelial growth factor C)
- MAG (myelin associated glycoprotein)
- TAGLN (transgelin)
- ITGA7 (integrin subunit alpha 7)
- SELE (selectin E)
- TNC (tenascin C)
- CNP (2',3'-cyclic nucleotide 3' phosphodiesterase)
- CLDN11 (claudin 11)
- TNS1 (tensin 1)
- VCAM1 (vascular cell adhesion molecule 1)
- EIF4E (eukaryotic translation initiation factor 4E)
- MBP (myelin basic protein)
- CTNNA3 (catenin alpha 3)
- GJB1 (gap junction protein beta 1)
- HYAL2 (hyaluronidase 2)
